# cardiac muscle cell apoptotic process

Organism: Sus scrofa
Source: Gene Ontology annotations
Aspect: biological process
Evidence codes: IEA electronic annotation

A form of programmed cell death induced by external or internal signals that trigger the activity of proteolytic caspases, whose actions dismantle a cardiac muscle cell and result in its death. Cardiac muscle cells are striated muscle cells that are responsible for heart contraction.

Genes annotated directly (1):
- CTF1 (cardiotrophin 1): involved in, IEA

Identifier: GO:0010659
Parent terms: is a striated muscle cell apoptotic process
